Organism: Xenopus laevis
Source: Alliance of Genome Resources disease annotations
Evidence codes: IEA electronic annotation

Associated genes (1):
- serpinf1.L (serpin peptidase inhibitor, clade F (alpha-2 antiplasmin, pigment epithelium derived factor), member 1 L homeolog): implicated via orthology, IEA based on SERPINF1 (Hsa)

Disease: osteogenesis imperfecta type 6
An osteogenesis imperfecta that has material basis in mutation in the SERPINF1 gene on chromosome 17p13.3.
Identifier: DOID:0110350
Synonyms: OI6; OI, type VI; osteogenesis imperfecta, type VI; SERPINF1-RELATED CONDITION
Parent terms: is a monogenic disease; is a osteogenesis imperfecta
